Unchar-4 iModulon
Pseudomonas putida KT2440, iModulonDB, dataset precise321

Function: ICE related
Category: Uncharacterized
Method: independent component analysis of an RNA expression compendium
Expression variance explained: 0.16%

Member genes:
- PP_2733: conserved membrane protein of unknown function [Function unknown]
- cfa (PP_2734): Cyclopropane-fatty-acyl-phospholipid synthase [Cell wall/membrane/envelope biogenesis]
- PP_5173: RND efflux transporter [Defense mechanisms]
- PP_5174: Efflux membrane fusion protein, RND family [Cell wall/membrane/envelope biogenesis]
- PP_5175: HlyD family secretion protein [Cell wall/membrane/envelope biogenesis]
